# Tonsil-L2-IL7R DC

Organism: Homo sapiens
Source: Enrichr library Azimuth 2023
Set type: marker genes of a cell type
Resource: https://azimuth.hubmapconsortium.org/

Genes (9):
CALCRL, CD1E, CD207, ELAVL4, FCER1A, FHAD1, IL1RN, RGS18, SLC4A3
